Organism: Sus scrofa
Source: Gene Ontology annotations
Aspect: biological process
Evidence codes: IEA electronic annotation

Genes annotated directly (1):
- SIX4 (SIX homeobox 4): involved in, IEA

GO term: skeletal muscle fiber differentiation
The process in which a relatively unspecialized cell acquires specialized features of a skeletal muscle fiber cell. Skeletal muscle fiber differentiation starts with myoblast fusion and the appearance of specific cell markers (this is the cell development step). Then individual skeletal muscle fibers fuse to form bigger myotubes and start to contract.
Identifier: GO:0098528
Parent terms: is a myotube differentiation; is a skeletal muscle cell differentiation
